Disease: Adams-Oliver syndrome 5
Species: Homo sapiens
Database: Rat Genome Database disease ontology annotations
Description: An Adams-Oliver syndrome that has material basis in heterozygous mutation in the NOTCH1 gene on chromosome 9q34.3.
Identifier: DOID:0061347
Synonyms: AOS5
Parent terms: is a autosomal dominant disease; is a Adams-Oliver syndrome
Evidence codes: IAGP association of genotype and phenotype

Genes annotated directly (2):
- LOC126860794: IAGP from ClinVar PMID:15472075
- NOTCH1 (notch receptor 1): IAGP from ClinVar; IAGP from OMIM; IAGP from ClinVar PMID:12590261; 25 more
